Organism: Homo sapiens
Source: Harmonizome dataset HMDB Metabolites of Enzymes
Set type: metabolite
Association: protein-metabolite associations by manual literature curation
Measurement: association by literature curation

Genes (34):
- APOA1 (apolipoprotein A1)
- APOA4 (apolipoprotein A4)
- APOA5 (apolipoprotein A5)
- APOB (apolipoprotein B)
- APOC3 (apolipoprotein C3)
- APOE (apolipoprotein E)
- CD36 (CD36 molecule (CD36 blood group))
- CEL (carboxyl ester lipase)
- CES1 (carboxylesterase 1)
- CETP (cholesteryl ester transfer protein)
- CPT1A (carnitine palmitoyltransferase 1A)
- CPT1B (carnitine palmitoyltransferase 1B)
- CPT2 (carnitine palmitoyltransferase 2)
- DGAT1 (diacylglycerol O-acyltransferase 1)
- DGAT2 (diacylglycerol O-acyltransferase 2)
- LIPA (lipase A, lysosomal acid type)
- LIPC (lipase C, hepatic type)
- LIPE (lipase E, hormone sensitive type)
- LIPF (lipase F, gastric type)
- LIPG (lipase G, endothelial type)
- LPL (lipoprotein lipase)
- MGLL (monoglyceride lipase)
- MOGAT1 (monoacylglycerol O-acyltransferase 1)
- MOGAT2 (monoacylglycerol O-acyltransferase 2)
- MOGAT3 (monoacylglycerol O-acyltransferase 3)
- MTTP (microsomal triglyceride transfer protein)
- P4HB (prolyl 4-hydroxylase subunit beta)
- PLB1 (phospholipase B1)
- PNLIP (pancreatic lipase)
- PNLIPRP1 (pancreatic lipase related protein 1)
- PNLIPRP2 (pancreatic lipase related protein 2 (gene/pseudogene))
- PNPLA3 (patatin like domain 3, 1-acylglycerol-3-phosphate O-acyltransferase)
- PNPLA4 (patatin like domain 4, phospholipase and triacylglycerol lipase)
- SLC27A1 (solute carrier family 27 member 1)

Gene set: TG(24:0/18:4(6Z,9Z,12Z,15Z)/18:3(9Z,12Z,15Z))
Link: http://www.hmdb.ca/metabolites/HMDB47598
